Organism: Homo sapiens
Source: Enrichr library Azimuth 2023
Set type: marker genes of a cell type
Resource: https://azimuth.hubmapconsortium.org/

Genes (9):
OSR1, C7, MEDAG, STEAP1, HAS1, CPXM1, C3, CCDC71L, FGF7

Set: Lung v1-L1-Lipofibroblast
